Relations of Homo sapiens TLX1 in curated interaction databases, through Pathway Commons

TLX1 interacts with AHCYL1 (IntAct/BioGRID) [PMID 35140242]; ARID1A (IntAct/BioGRID) [PMID 35140242]; ARID1B (IntAct/BioGRID) [PMID 35140242]; ARID3A (IntAct/BioGRID) [PMID 35140242]; ARID3B (IntAct/BioGRID) [PMID 35140242]; ARID4B (IntAct/BioGRID) [PMID 35140242]; ASXL2 (IntAct/BioGRID) [PMID 35140242]; ATN1 (IntAct/BioGRID) [PMID 35140242]; ATXN1L (IntAct/BioGRID) [PMID 35140242]; AUTS2 (IntAct/BioGRID) [PMID 35140242]; BAP1 (IntAct/BioGRID) [PMID 35140242]; BCL7A (IntAct/BioGRID) [PMID 35140242]; BCL7C (IntAct/BioGRID) [PMID 35140242]; BCL9 (IntAct/BioGRID) [PMID 35140242]; BCOR (IntAct/BioGRID) [PMID 35140242]; BRD7 (IntAct/BioGRID) [PMID 35140242]; CHD7 (IntAct/BioGRID) [PMID 35140242]; CHMP4B (IntAct/BioGRID) [PMID 35140242]; CIC (IntAct/BioGRID) [PMID 35140242]; CREBBP (IntAct/BioGRID) [PMID 35140242]; CSNK2A1 (IntAct/BioGRID) [PMID 35140242]; CSNK2A2 (IntAct/BioGRID) [PMID 35140242]; CSNK2B (IntAct/BioGRID) [PMID 35140242]; CTF1 (BioGRID) [PMID 16357834]; CUX1 (IntAct/BioGRID) [PMID 35140242].
TLX1 interacts with DACH1 (IntAct/BioGRID) [PMID 35140242]; DCAF7 (IntAct/BioGRID) [PMID 35140242]; DHX30 (IntAct/BioGRID) [PMID 35140242]; DNTTIP1 (IntAct/BioGRID) [PMID 35140242]; DPF1 (IntAct/BioGRID) [PMID 35140242]; DPF2 (IntAct/BioGRID) [PMID 35140242]; EHMT1 (IntAct/BioGRID) [PMID 35140242]; EHMT2 (IntAct/BioGRID) [PMID 35140242]; EMD (IntAct/BioGRID) [PMID 35140242]; EP300 (IntAct/BioGRID) [PMID 35140242]; ETS1 (IntAct) [PMID 22516263]; EYA3 (IntAct/BioGRID) [PMID 35140242]; EYA4 (IntAct/BioGRID) [PMID 35140242]; FBRS (IntAct/BioGRID) [PMID 35140242]; FBRSL1 (IntAct/BioGRID) [PMID 35140242]; FOXC1 (IntAct/BioGRID) [PMID 35140242]; FOXK1 (IntAct/BioGRID) [PMID 35140242]; FOXP1 (IntAct/BioGRID) [PMID 35140242]; FOXP4 (IntAct/BioGRID) [PMID 35140242]; G3BP2 (IntAct/BioGRID) [PMID 35140242]; GSE1 (IntAct/BioGRID) [PMID 35140242]; HIVEP1 (IntAct/BioGRID) [PMID 35140242]; HMG20A (IntAct/BioGRID) [PMID 35140242]; HOMEZ (IntAct/BioGRID) [PMID 35140242]; HOXB9 (IntAct/BioGRID) [PMID 35140242].
TLX1 interacts with HP1BP3 (IntAct/BioGRID) [PMID 35140242]; IGF2BP1 (IntAct/BioGRID) [PMID 35140242]; IGF2BP3 (IntAct/BioGRID) [PMID 35140242]; IMPDH2 (IntAct/BioGRID) [PMID 35140242]; IRF2BP1 (IntAct/BioGRID) [PMID 35140242]; IRF2BP2 (IntAct/BioGRID) [PMID 35140242]; KAT6A (BioGRID) [PMID 35140242]; KDM2B (IntAct/BioGRID) [PMID 35140242]; KDM6A (IntAct/BioGRID) [PMID 35140242]; KMT2C (IntAct/BioGRID) [PMID 35140242]; KMT2D (IntAct/BioGRID) [PMID 35140242]; LDB1 (IntAct/BioGRID) [PMID 35140242]; LIG3 (IntAct/BioGRID) [PMID 35140242]; LIN54 (IntAct/BioGRID) [PMID 35140242]; MAML1 (IntAct/BioGRID) [PMID 35140242]; MEF2D (IntAct/BioGRID) [PMID 35140242]; MEIS1 (IntAct/BioGRID/HPRD) [PMID 11342305, 16357834, 19559479]; MEIS2 (IntAct/BioGRID) [PMID 16357834, 19559479]; MIDEAS (IntAct/BioGRID) [PMID 35140242]; MNX1 (IntAct/BioGRID) [PMID 35140242]; MRPS14 (IntAct/BioGRID) [PMID 35140242]; MRPS18B (IntAct/BioGRID) [PMID 35140242]; MRPS22 (IntAct/BioGRID) [PMID 35140242]; MRPS23 (IntAct/BioGRID) [PMID 35140242]; MRPS27 (IntAct/BioGRID) [PMID 35140242].
TLX1 interacts with MRPS28 (IntAct/BioGRID) [PMID 35140242]; MRPS7 (IntAct/BioGRID) [PMID 35140242]; MRPS9 (IntAct/BioGRID) [PMID 35140242]; NCOA2 (IntAct/BioGRID) [PMID 35140242]; NCOA3 (IntAct/BioGRID) [PMID 35140242]; NCOR1 (IntAct/BioGRID) [PMID 35140242]; NCOR2 (IntAct/BioGRID) [PMID 35140242]; NFIA (IntAct/BioGRID) [PMID 35140242]; NFIB (IntAct/BioGRID) [PMID 35140242]; NFIC (IntAct/BioGRID/HPRD) [PMID 10327073, 35140242]; NIPBL (IntAct/BioGRID) [PMID 35140242]; NR2C1 (IntAct/BioGRID) [PMID 35140242]; PAGR1 (IntAct/BioGRID) [PMID 35140242]; PAX5 (IntAct/BioGRID) [PMID 22516263, 35140242]; PAXIP1 (IntAct/BioGRID) [PMID 35140242]; PBRM1 (IntAct/BioGRID) [PMID 35140242]; PBX1 (IntAct) [PMID 19559479]; PBX2 (IntAct/BioGRID) [PMID 19559479, 35140242]; PBX3 (IntAct) [PMID 19559479]; PCGF1 (IntAct/BioGRID) [PMID 35140242]; PCGF5 (IntAct/BioGRID) [PMID 35140242]; PIAS1 (IntAct/BioGRID) [PMID 35140242]; PKNOX1 (HPRD) [PMID 11342305]; POGZ (IntAct/BioGRID) [PMID 35140242]; PPP1CB (HPRD) [PMID 9009195].
TLX1 interacts with PPP1CC (BioGRID) [PMID 9009195, 19250647]; PPP2CA (BIND/BioGRID/HPRD) [PMID 9009195, 15897879]; PPP2CB (BioGRID) [PMID 9009195]; PPP2R5A (DIP) [PMID 9009195]; PRR12 (IntAct/BioGRID) [PMID 35140242]; PYGO1 (IntAct/BioGRID) [PMID 35140242]; PYGO2 (IntAct/BioGRID) [PMID 35140242]; QSER1 (IntAct/BioGRID) [PMID 35140242]; RCOR1 (IntAct/BioGRID) [PMID 35140242]; RCOR3 (IntAct/BioGRID) [PMID 35140242]; RING1 (IntAct/BioGRID) [PMID 35140242]; RNF2 (IntAct/BioGRID) [PMID 35140242]; RPA1 (IntAct/BioGRID) [PMID 35140242]; RPL35 (IntAct/BioGRID) [PMID 35140242]; RPL36A (BioGRID) [PMID 35140242]; RPS10 (IntAct/BioGRID) [PMID 35140242]; RPS11 (IntAct/BioGRID) [PMID 35140242]; RPS13 (IntAct/BioGRID) [PMID 35140242]; RPS15 (IntAct/BioGRID) [PMID 35140242]; RPS24 (IntAct/BioGRID) [PMID 35140242]; RPS3A (IntAct/BioGRID) [PMID 35140242]; RPSA (IntAct/BioGRID) [PMID 35140242]; RREB1 (IntAct/BioGRID) [PMID 35140242]; RRP12 (IntAct/BioGRID) [PMID 35140242]; SALL1 (IntAct/BioGRID) [PMID 35140242].
TLX1 interacts with SAP130 (IntAct/BioGRID) [PMID 35140242]; SATB1 (IntAct/BioGRID) [PMID 35140242]; SATB2 (IntAct/BioGRID) [PMID 35140242]; SINHCAF (IntAct/BioGRID) [PMID 35140242]; SIX4 (IntAct/BioGRID) [PMID 35140242]; SMARCA2 (IntAct/BioGRID) [PMID 35140242]; SMARCB1 (IntAct/BioGRID) [PMID 35140242]; SMARCC1 (IntAct/BioGRID) [PMID 35140242]; SMARCD1 (IntAct/BioGRID) [PMID 35140242]; SMARCD2 (IntAct/BioGRID) [PMID 35140242]; SMC3 (IntAct/BioGRID) [PMID 35140242]; SSB (IntAct/BioGRID) [PMID 35140242]; SSBP1 (IntAct/BioGRID) [PMID 35140242]; SSBP2 (IntAct/BioGRID) [PMID 35140242]; SSBP3 (IntAct/BioGRID) [PMID 35140242]; TBL1X (IntAct/BioGRID) [PMID 35140242]; TCF20 (IntAct/BioGRID) [PMID 35140242]; TCF7L2 (IntAct/BioGRID) [PMID 35140242]; TFAM (IntAct/BioGRID) [PMID 35140242]; TFAP4 (IntAct/BioGRID) [PMID 35140242]; TLE1 (IntAct/BioGRID) [PMID 19250647, 35140242]; TLE3 (IntAct/BioGRID) [PMID 35140242]; TLE4 (IntAct/BioGRID) [PMID 35140242]; TLE5 (IntAct/BioGRID) [PMID 35140242]; TPM1 (IntAct/BioGRID) [PMID 35140242].
TLX1 interacts with TPM4 (IntAct/BioGRID) [PMID 35140242]; TRPS1 (IntAct/BioGRID) [PMID 35140242]; TWNK (IntAct/BioGRID) [PMID 35140242]; UBN2 (IntAct/BioGRID) [PMID 35140242]; WIZ (IntAct/BioGRID) [PMID 35140242]; XRCC5 (IntAct/BioGRID) [PMID 35140242]; XRCC6 (IntAct/BioGRID) [PMID 35140242]; ZEB2 (IntAct/BioGRID) [PMID 35140242]; ZFHX3 (IntAct/BioGRID) [PMID 35140242]; ZFHX4 (IntAct/BioGRID) [PMID 35140242]; ZKSCAN4 (IntAct/BioGRID) [PMID 35140242]; ZMYM4 (IntAct/BioGRID) [PMID 35140242]; ZNF217 (IntAct/BioGRID) [PMID 35140242]; ZNF260 (IntAct/BioGRID) [PMID 35140242]; ZNF281 (IntAct/BioGRID) [PMID 35140242]; ZNF462 (IntAct/BioGRID) [PMID 35140242]; ZNF503 (IntAct/BioGRID) [PMID 35140242]; ZNF516 (IntAct/BioGRID) [PMID 35140242]; ZNF536 (IntAct/BioGRID) [PMID 35140242]; ZNF608 (IntAct/BioGRID) [PMID 35140242]; ZNF609 (IntAct/BioGRID) [PMID 35140242]; ZNF644 (IntAct/BioGRID) [PMID 35140242]; ZNF703 (IntAct/BioGRID) [PMID 35140242]; ZSCAN21 (IntAct/BioGRID) [PMID 35140242].